# PMC4548914-12866 2015 508 MOESM2 ESM.xlsx-HMO Vs LAC LAC up-ID

Organism: Homo sapiens
Source: Enrichr library Rummagene signatures
Set type: gene sets mined from supplementary tables of open-access papers
Resource: https://rummagene.com/

Labelled up (121):
IL10RA, TVP23A, NIPSNAP3A, NUAK2, PPP1R3C, MAP3K8, IL36G, CXCL1, NNMT, PDK4, IRAK2, C8B, MAFF, BTG3, RPL35A, GCNT3, NFKBIZ, KRT9, SDC4, CXCL3, DUSP5, SOCS3, NFKBIA, RPL22L1, GLIPR2,
NR4A3, CSF1, EGR3, ELF3, NIPSNAP3B, BTG2, FOS, CYP39A1, ERRFI1, ZC3H12A, TM4SF1, IL6, DSG3, JUN, GBP3, BIRC3, RGS16, STEAP1, DCDC2B, FOSB, FHL2, NRN1, RND3, LTB, DDX47,
DUSP1, CCL20, TBPL2, RPL39, TRIM31, KLF6, GBX2, ANKRD22, ZFAND5, RCAN1, HAVCR2, DDIT3, BNIP5, UBD, B3GNT5, VMP1, IL1A, SERPINE1, S100G, STEAP1B, PLK2, NR4A2, RPL34, FGF20, DUSP6,
NR4A1, RPS29, ANKRD1, TIFA, RNF19A, PPBP, TNFRSF18, ETS1, THBS1, EFNA1, MRPL53, ANKRD2, RPL9, SERPINB2, DHRS9, CD83, RBM24, SELENOK, ID3, CCN1, ICAM1, TNF, ARRDC4, ANKRD37, PLA2G4A,
CXCL10, GBP2, EEIG2, ODAPH, EMP1, SERPINA3, POLR1H, ARG2, CXCL2, NFKBID, TNFAIP3, DRC12, EDN1, TRIM15, SAT1, ACBD7, AREG, SINHCAF, PCK1, GBP1, ATF3

Study: PMC4548914
